Phenotype: absent trunk
Species: Xenopus laevis
Database: Xenbase phenotype annotations
Description: Absence of trunk.
Identifier: XPO:0124757
Synonyms: missing trunk

Genes whose perturbation gives this phenotype (3):
- dkk1.S (dickkopf WNT signaling pathway inhibitor 1 S homeolog): mRNA injection PMID:38968117
- dkk1.L (dickkopf WNT signaling pathway inhibitor 1 L homeolog): mRNA injection PMID:38968117
- hwa.L (huluwa L homeolog): mRNA injection PMID:38968117
